# SAGA complex (GO:0000124)

Organism: Danio rerio
Source: FishEnrichr library GO Cellular Component 2018
Set type: genes annotated to a Gene Ontology cellular component

Genes (11):
si:dkeyp-118b1, taf12, atxn7l3a, taf6l, supt20h, eny2, sgf29, tada3l, taf9, taf6, tada1
